Organism: Homo sapiens
Source: Enrichr library Metabolomics Workbench Metabolites 2022
Set type: enzymes and proteins linked to a metabolite
Resource: https://www.metabolomicsworkbench.org/

Genes (9):
ENPP1, GALT, PGM1, PGM2, PGM2L1, PYGB, PYGL, PYGM, UGP2

Gene set: Glucose 1-Phosphate
